periciliary membrane compartment
Macaca mulatta, Gene Ontology annotations

A plasma membrane region adjacent to the base of eukaryotic cilia and flagella that is enriched in endocytosis-associated proteins and vesicles and that appears to regulate ciliary membrane homeostasis.

Identifier: GO:1990075
Synonyms: PCMC
Parent terms: is a plasma membrane region
Aspect: cellular component
Evidence codes: IBA biological aspect of ancestor; IEA electronic annotation

Genes annotated directly (4):
- WHRN (whirlin): located in, IEA
- RP2 (RP2 activator of ARL3 GTPase): is active in, IBA | located in, IEA
- KIFAP3 (kinesin associated protein 3): located in, IEA
- USH2A (usherin): located in, IEA
